Organism: Homo sapiens
Source: miEAA, miRTarBase mature

microRNAs (140):
- hsa-miR-548ar-3p
- hsa-miR-2278
- hsa-miR-5197-5p
- hsa-miR-676-5p
- hsa-miR-302c-3p
- hsa-miR-373-3p
- hsa-miR-6860
- hsa-miR-892c-5p
- hsa-miR-6501-3p
- hsa-miR-548ae-3p
- hsa-miR-7151-3p
- hsa-miR-548aq-3p
- hsa-miR-512-3p
- hsa-miR-5702
- hsa-miR-1285-3p
- hsa-miR-20b-5p
- hsa-miR-3663-5p
- hsa-miR-5010-3p
- hsa-miR-548p
- hsa-miR-520c-3p
- hsa-miR-764
- hsa-miR-4252
- hsa-miR-5589-5p
- hsa-miR-548x-3p
- hsa-miR-4775
- hsa-miR-3664-5p
- hsa-miR-6504-3p
- hsa-miR-6895-3p
- hsa-miR-767-5p
- hsa-miR-619-5p
- hsa-miR-378a-5p
- hsa-miR-5189-5p
- hsa-miR-6086
- hsa-miR-6729-5p
- hsa-miR-520e-3p
- hsa-miR-500a-3p
- hsa-miR-6074
- hsa-miR-483-3p
- hsa-miR-548aj-3p
- hsa-miR-302e
- hsa-miR-6511a-5p
- hsa-miR-4537
- hsa-miR-520b-3p
- hsa-miR-450b-5p
- hsa-miR-589-3p
- hsa-miR-3192-5p
- hsa-miR-4522
- hsa-miR-766-3p
- hsa-miR-7703
- hsa-miR-520d-3p
- hsa-miR-6821-3p
- hsa-miR-6506-5p
- hsa-miR-140-5p
- hsa-miR-6849-3p
- hsa-miR-380-3p
- hsa-miR-4486
- hsa-miR-548az-3p
- hsa-miR-548a-3p
- hsa-miR-2467-3p
- hsa-miR-6747-3p
- hsa-miR-3976
- hsa-miR-6888-3p
- hsa-miR-622
- hsa-miR-3120-5p
- hsa-miR-650
- hsa-miR-490-3p
- hsa-miR-5003-3p
- hsa-miR-557
- hsa-miR-93-5p
- hsa-miR-520a-3p
- hsa-miR-302d-3p
- hsa-miR-377-5p
- hsa-miR-5089-5p
- hsa-miR-1910-3p
- hsa-miR-548j-3p
- hsa-miR-20a-5p
- hsa-miR-508-5p
- hsa-miR-937-5p
- hsa-miR-4257
- hsa-miR-372-3p
- hsa-miR-125a-3p
- hsa-miR-2113
- hsa-miR-6512-3p
- hsa-miR-640
- hsa-miR-939-3p
- hsa-miR-6720-5p
- hsa-miR-519d-3p
- hsa-miR-6890-5p
- hsa-miR-6790-3p
- hsa-miR-21-5p
- hsa-miR-548e-3p
- hsa-miR-6843-3p
- hsa-miR-1292-3p
- hsa-miR-4470
- hsa-miR-6877-3p
- hsa-miR-6778-3p
- hsa-miR-4735-5p
- hsa-miR-1286
- hsa-miR-150-5p
- hsa-miR-6818-3p
- hsa-miR-661
- hsa-miR-506-5p
- hsa-miR-590-3p
- hsa-miR-6165
- hsa-miR-186-3p
- hsa-miR-3934-5p
- hsa-miR-548f-3p
- hsa-miR-302b-3p
- hsa-miR-3680-3p
- hsa-miR-106b-5p
- hsa-miR-302a-3p
- hsa-miR-548av-3p
- hsa-miR-4725-5p
- hsa-miR-612
- hsa-miR-3612
- hsa-miR-4275
- hsa-miR-593-3p
- hsa-miR-7851-3p
- hsa-miR-106a-5p
- hsa-miR-106a-3p
- hsa-miR-16-5p
- hsa-miR-548am-3p
- hsa-miR-507
- hsa-miR-633
- hsa-miR-548ah-3p
- hsa-miR-4649-5p
- hsa-miR-4684-3p
- hsa-miR-4432
- hsa-miR-196a-3p
- hsa-miR-6510-3p
- hsa-miR-4698
- hsa-miR-4438
- hsa-miR-197-3p
- hsa-miR-3187-5p
- hsa-miR-17-5p
- hsa-miR-6819-3p
- hsa-miR-4731-5p
- hsa-miR-6848-3p
- hsa-miR-526b-3p
- hsa-miR-8063

microRNA set: MRPS10
